# site-specific DNA-methyltransferase (adenine-specific) activity

Organism: Caenorhabditis elegans
Source: Gene Ontology annotations
Aspect: molecular function
Evidence codes: IDA direct assay; IEA electronic annotation

Catalysis of the reaction: S-adenosyl-L-methionine + DNA adenine = S-adenosyl-L-homocysteine + DNA 6-methylaminopurine.

Genes annotated directly (1):
- damt-1 (DNA N6-methyl methyltransferase): enables, IDA PMID:25936839; IEA

Identifier: GO:0009007
Parent terms: is a S-adenosylmethionine-dependent methyltransferase activity; is a DNA-methyltransferase activity
